lipid binding (GO:0008289)
Homo sapiens, miEAA, GO Annotations indirect mature

microRNAs (854):
hsa-miR-4668-3p, hsa-miR-551b-5p, hsa-miR-6877-3p, hsa-miR-6889-5p, hsa-miR-208b-3p, hsa-miR-106b-5p, hsa-miR-636, hsa-miR-5006-5p, hsa-miR-148b-3p, hsa-miR-643, hsa-miR-548m, hsa-miR-6721-5p, hsa-miR-98-5p, hsa-miR-1238-3p, hsa-miR-190a-3p, hsa-miR-331-3p, hsa-miR-6881-3p, hsa-miR-769-3p, hsa-miR-548az-5p, hsa-miR-513b-5p, hsa-miR-30d-3p, hsa-miR-3938, hsa-miR-875-5p, hsa-miR-3199, hsa-miR-6846-5p,
hsa-miR-4514, hsa-miR-100-5p, hsa-miR-4686, hsa-miR-548f-5p, hsa-miR-4423-5p, hsa-miR-4435, hsa-miR-2276-3p, hsa-miR-3170, hsa-miR-4684-5p, hsa-miR-4276, hsa-miR-8485, hsa-miR-4728-5p, hsa-miR-7152-3p, hsa-miR-765, hsa-miR-5589-3p, hsa-miR-335-5p, hsa-miR-544b, hsa-miR-6766-5p, hsa-miR-216b-5p, hsa-miR-6892-3p, hsa-miR-4703-3p, hsa-miR-15b-5p, hsa-miR-548s, hsa-miR-6817-5p, hsa-miR-5585-3p,
hsa-miR-374a-5p, hsa-miR-3609, hsa-miR-548v, hsa-miR-651-3p, hsa-miR-4722-5p, hsa-miR-519a-3p, hsa-miR-6799-5p, hsa-miR-1295b-3p, hsa-miR-4633-3p, hsa-miR-6775-5p, hsa-miR-4727-5p, hsa-miR-1976, hsa-miR-4768-3p, hsa-miR-1276, hsa-miR-627-3p, hsa-miR-425-3p, hsa-miR-223-3p, hsa-miR-3187-3p, hsa-miR-877-5p, hsa-miR-20b-3p, hsa-miR-371b-5p, hsa-miR-3156-3p, hsa-miR-4430, hsa-miR-6733-5p, hsa-miR-199b-5p,
hsa-miR-152-3p, hsa-miR-3163, hsa-miR-638, hsa-miR-4779, hsa-miR-6824-3p, hsa-miR-486-3p, hsa-miR-4426, hsa-miR-641, hsa-miR-3194-5p, hsa-miR-26b-5p, hsa-miR-4510, hsa-miR-4330, hsa-miR-6780a-3p, hsa-miR-329-3p, hsa-miR-205-5p, hsa-miR-196a-5p, hsa-miR-4452, hsa-miR-7158-5p, hsa-miR-887-5p, hsa-miR-19a-5p, hsa-miR-3678-3p, hsa-miR-5590-3p, hsa-miR-5001-3p, hsa-miR-505-3p, hsa-miR-6868-5p,
hsa-miR-7843-3p, hsa-miR-5581-3p, hsa-miR-377-5p, hsa-miR-490-3p, hsa-miR-4282, hsa-miR-3138, hsa-miR-6502-3p, hsa-miR-874-3p, hsa-miR-5579-5p, hsa-miR-1470, hsa-miR-6071, hsa-miR-603, hsa-miR-103a-2-5p, hsa-miR-4770, hsa-miR-506-3p, hsa-miR-3148, hsa-miR-6797-5p, hsa-miR-6738-3p, hsa-miR-608, hsa-miR-3929, hsa-miR-3153, hsa-miR-30c-2-3p, hsa-miR-766-5p, hsa-miR-3692-5p, hsa-miR-3912-5p,
hsa-miR-499a-5p, hsa-miR-26a-2-3p, hsa-miR-6515-3p, hsa-miR-223-5p, hsa-miR-3685, hsa-miR-7847-3p, hsa-miR-7977, hsa-miR-1827, hsa-miR-4683, hsa-miR-507, hsa-miR-93-5p, hsa-miR-4470, hsa-miR-873-5p, hsa-miR-7846-3p, hsa-miR-6853-3p, hsa-miR-3972, hsa-miR-30c-1-3p, hsa-miR-7111-5p, hsa-miR-18b-5p, hsa-miR-5089-5p, hsa-miR-29a-3p, hsa-miR-7703, hsa-miR-597-5p, hsa-miR-1200, hsa-miR-122-5p,
hsa-miR-3191-5p, hsa-miR-5583-3p, hsa-miR-6767-3p, hsa-miR-4716-3p, hsa-miR-4290, hsa-miR-4695-5p, hsa-miR-298, hsa-miR-3622a-5p, hsa-miR-4778-3p, hsa-miR-4287, hsa-miR-450a-2-3p, hsa-miR-362-3p, hsa-miR-548l, hsa-miR-4713-3p, hsa-miR-9-3p, hsa-miR-7106-5p, hsa-miR-6086, hsa-miR-4529-5p, hsa-miR-548at-5p, hsa-miR-6779-3p, hsa-miR-519b-3p, hsa-miR-302d-3p, hsa-miR-6780a-5p, hsa-miR-4756-5p, hsa-miR-1292-5p,
hsa-miR-5701, hsa-miR-3173-3p, hsa-miR-1304-3p, hsa-miR-3613-3p, hsa-miR-3671, hsa-miR-1185-2-3p, hsa-miR-520e-3p, hsa-miR-3202, hsa-miR-6858-5p, hsa-miR-5693, hsa-miR-1260b, hsa-miR-598-3p, hsa-miR-4747-5p, hsa-miR-4775, hsa-miR-4750-3p, hsa-miR-6499-3p, hsa-miR-6808-5p, hsa-miR-4698, hsa-miR-6819-3p, hsa-miR-542-3p, hsa-miR-4723-3p, hsa-miR-4302, hsa-miR-8071, hsa-miR-4722-3p, hsa-miR-1249-3p,
hsa-miR-455-5p, hsa-miR-3162-3p, hsa-miR-33a-5p, hsa-miR-548aj-5p, hsa-miR-1183, hsa-miR-3689b-3p, hsa-miR-192-3p, hsa-miR-6874-5p, hsa-miR-204-3p, hsa-miR-3927-5p, hsa-miR-7113-3p, hsa-miR-6073, hsa-miR-16-5p, hsa-miR-6788-5p, hsa-miR-3652, hsa-miR-372-3p, hsa-miR-4651, hsa-let-7d-5p, hsa-miR-520g-3p, hsa-miR-219b-3p, hsa-miR-431-5p, hsa-miR-513a-5p, hsa-miR-7704, hsa-miR-4284, hsa-miR-6511a-5p,
hsa-miR-7157-5p, hsa-miR-6890-3p, hsa-miR-4421, hsa-miR-4692, hsa-miR-92a-3p, hsa-miR-3689c, hsa-miR-6747-3p, hsa-miR-6720-3p, hsa-miR-3612, hsa-miR-599, hsa-miR-587, hsa-let-7a-5p, hsa-miR-4734, hsa-miR-769-5p, hsa-miR-4780, hsa-miR-367-5p, hsa-miR-4659a-3p, hsa-miR-6884-3p, hsa-miR-3925-3p, hsa-miR-564, hsa-miR-153-3p, hsa-miR-6861-3p, hsa-miR-6883-5p, hsa-miR-4731-5p, hsa-miR-19a-3p,
hsa-miR-4726-3p, hsa-miR-6726-3p, hsa-miR-184, hsa-miR-5092, hsa-miR-378a-5p, hsa-miR-665, hsa-miR-6821-3p, hsa-miR-130b-5p, hsa-miR-2355-3p, hsa-miR-8085, hsa-miR-125a-3p, hsa-miR-625-5p, hsa-miR-1908-5p, hsa-miR-340-5p, hsa-miR-6089, hsa-miR-6800-3p, hsa-miR-4999-3p, hsa-miR-1273h-5p, hsa-miR-215-5p, hsa-miR-4697-3p, hsa-miR-3529-3p, hsa-miR-4789-5p, hsa-miR-3926, hsa-miR-3187-5p, hsa-miR-3065-5p,
hsa-miR-5688, hsa-miR-4736, hsa-miR-6506-5p, hsa-miR-129-2-3p, hsa-miR-4469, hsa-miR-6746-5p, hsa-miR-548k, hsa-miR-1267, hsa-miR-8054, hsa-miR-423-3p, hsa-miR-6823-3p, hsa-miR-10a-5p, hsa-miR-218-1-3p, hsa-miR-4784, hsa-miR-760, hsa-miR-501-5p, hsa-miR-450b-5p, hsa-miR-4326, hsa-miR-548d-5p, hsa-miR-520c-3p, hsa-miR-4476, hsa-miR-4699-5p, hsa-miR-518a-5p, hsa-miR-4753-5p, hsa-miR-4732-5p,
hsa-miR-7851-3p, hsa-miR-4787-3p, hsa-miR-7151-3p, hsa-miR-6867-5p, hsa-miR-6794-5p, hsa-miR-4480, hsa-miR-27a-5p, hsa-miR-149-3p, hsa-miR-5582-5p, hsa-miR-3192-5p, hsa-miR-668-5p, hsa-miR-6512-3p, hsa-miR-6864-3p, hsa-miR-615-5p, hsa-miR-208b-5p, hsa-miR-6077, hsa-miR-3155b, hsa-miR-3065-3p, hsa-miR-7110-3p, hsa-miR-6849-3p, hsa-miR-6757-5p, hsa-miR-5694, hsa-miR-302a-3p, hsa-miR-6813-3p, hsa-miR-330-5p,
hsa-miR-4314, hsa-miR-664b-5p, hsa-miR-8083, hsa-miR-6884-5p, hsa-miR-6811-3p, hsa-miR-204-5p, hsa-miR-520d-5p, hsa-miR-548t-5p, hsa-miR-7-2-3p, hsa-miR-5189-5p, hsa-miR-6127, hsa-miR-181d-5p, hsa-miR-619-5p, hsa-miR-16-1-3p, hsa-miR-186-5p, hsa-miR-6815-3p, hsa-miR-4478, hsa-miR-1237-3p, hsa-miR-515-5p, hsa-miR-4659b-3p, hsa-miR-520h, hsa-miR-3620-3p, hsa-miR-4310, hsa-miR-520d-3p, hsa-miR-6129,
hsa-miR-4740-3p, hsa-miR-659-3p, hsa-miR-6501-5p, hsa-miR-96-5p, hsa-miR-548az-3p, hsa-miR-4647, hsa-miR-365a-3p, hsa-miR-7114-3p, hsa-miR-6787-3p, hsa-miR-4652-3p, hsa-miR-432-5p, hsa-miR-642a-5p, hsa-miR-495-3p, hsa-miR-6862-3p, hsa-miR-7160-5p, hsa-miR-6130, hsa-miR-6741-3p, hsa-miR-200c-3p, hsa-miR-548e-5p, hsa-miR-3663-5p, hsa-miR-6876-5p, hsa-miR-6895-5p, hsa-miR-4691-5p, hsa-miR-376a-3p, hsa-miR-221-3p,
hsa-miR-6737-5p, hsa-miR-6715b-5p, hsa-miR-132-3p, hsa-miR-302b-3p, hsa-miR-516b-5p, hsa-miR-3649, hsa-miR-4785, hsa-miR-744-3p, hsa-miR-4799-5p, hsa-miR-324-5p, hsa-miR-6832-3p, hsa-miR-6768-5p, hsa-miR-8055, hsa-miR-410-3p, hsa-miR-557, hsa-miR-5572, hsa-miR-4689, hsa-miR-4664-5p, hsa-miR-512-3p, hsa-miR-24-3p, hsa-miR-3681-3p, hsa-miR-3650, hsa-miR-943, hsa-miR-668-3p, hsa-miR-2276-5p,
hsa-miR-302f, hsa-miR-3122, hsa-miR-7-1-3p, hsa-miR-4725-3p, hsa-miR-32-5p, hsa-miR-589-5p, hsa-miR-34a-5p, hsa-miR-149-5p, hsa-miR-1249-5p, hsa-miR-6778-5p, hsa-miR-4790-3p, hsa-miR-1202, hsa-miR-30b-3p, hsa-miR-5193, hsa-miR-520f-3p, hsa-miR-6855-5p, hsa-miR-548ar-3p, hsa-miR-208a-3p, hsa-miR-1-3p, hsa-miR-7-5p, hsa-miR-524-5p, hsa-miR-448, hsa-miR-4767, hsa-miR-512-5p, hsa-miR-200a-5p,
hsa-miR-27a-3p, hsa-miR-3140-3p, hsa-miR-383-5p, hsa-miR-4252, hsa-miR-6083, hsa-miR-6833-5p, hsa-miR-4301, hsa-miR-3123, hsa-miR-3173-5p, hsa-miR-4313, hsa-miR-1233-5p, hsa-miR-583, hsa-miR-532-5p, hsa-miR-4743-3p, hsa-miR-4524a-3p, hsa-miR-4786-5p, hsa-miR-6124, hsa-miR-141-3p, hsa-miR-548c-3p, hsa-miR-326, hsa-miR-6785-5p, hsa-miR-181c-5p, hsa-miR-4701-5p, hsa-miR-4719, hsa-miR-4533,
hsa-miR-6516-5p, hsa-miR-548g-5p, hsa-miR-1277-5p, hsa-miR-6771-3p, hsa-miR-4524b-3p, hsa-miR-4753-3p, hsa-miR-1910-3p, hsa-miR-4762-5p, hsa-miR-676-3p, hsa-miR-10b-5p, hsa-miR-125b-5p, hsa-miR-6833-3p, hsa-miR-6758-3p, hsa-miR-5090, hsa-miR-4712-5p, hsa-miR-4495, hsa-miR-185-5p, hsa-miR-342-5p, hsa-miR-607, hsa-miR-27b-3p, hsa-miR-5010-3p, hsa-miR-4281, hsa-miR-5692a, hsa-miR-508-5p, hsa-miR-6865-3p,
hsa-miR-6812-5p, hsa-miR-5196-5p, hsa-miR-4496, hsa-miR-4793-3p, hsa-miR-133a-3p, hsa-miR-6880-5p, hsa-miR-5197-5p, hsa-miR-148a-3p, hsa-miR-4667-3p, hsa-miR-365b-5p, hsa-miR-214-3p, hsa-miR-8052, hsa-miR-504-5p, hsa-miR-554, hsa-miR-1306-5p, hsa-miR-4517, hsa-miR-3973, hsa-miR-6873-3p, hsa-miR-9-5p, hsa-miR-4772-5p, hsa-miR-6809-3p, hsa-miR-519e-5p, hsa-miR-3183, hsa-miR-373-5p, hsa-miR-6779-5p,
hsa-miR-6784-3p, hsa-miR-525-5p, hsa-miR-1301-3p, hsa-miR-1321, hsa-miR-1281, hsa-miR-5697, hsa-miR-1288-5p, hsa-miR-488-5p, hsa-miR-3934-5p, hsa-miR-19b-1-5p, hsa-miR-130b-3p, hsa-miR-6131, hsa-miR-5011-5p, hsa-miR-6818-3p, hsa-miR-412-3p, hsa-miR-4286, hsa-miR-29b-3p, hsa-miR-26a-5p, hsa-miR-181a-5p, hsa-miR-6885-3p, hsa-miR-4677-3p, hsa-miR-4639-3p, hsa-miR-6734-3p, hsa-miR-4661-5p, hsa-miR-548a-3p,
hsa-miR-4278, hsa-miR-6771-5p, hsa-miR-454-3p, hsa-miR-6133, hsa-miR-4260, hsa-miR-4257, hsa-miR-143-3p, hsa-miR-6807-5p, hsa-miR-6882-3p, hsa-miR-548n, hsa-miR-6870-5p, hsa-miR-183-3p, hsa-miR-186-3p, hsa-miR-199a-3p, hsa-miR-612, hsa-miR-3160-3p, hsa-miR-500a-3p, hsa-miR-6731-5p, hsa-miR-6871-3p, hsa-miR-124-3p, hsa-miR-92b-3p, hsa-miR-3190-3p, hsa-miR-7150, hsa-miR-1207-3p, hsa-miR-4685-3p,
hsa-miR-6859-5p, hsa-miR-4685-5p, hsa-miR-3916, hsa-miR-4752, hsa-miR-6832-5p, hsa-miR-5582-3p, hsa-miR-130a-3p, hsa-miR-4455, hsa-miR-302c-3p, hsa-miR-3179, hsa-miR-4797-5p, hsa-miR-4311, hsa-miR-5698, hsa-miR-4269, hsa-miR-1285-3p, hsa-miR-4317, hsa-miR-8064, hsa-miR-30e-3p, hsa-miR-4724-5p, hsa-miR-1224-3p, hsa-miR-6752-3p, hsa-miR-766-3p, hsa-miR-593-3p, hsa-miR-4487, hsa-miR-1302,
hsa-miR-222-3p, hsa-miR-519c-3p, hsa-miR-301b-3p, hsa-miR-3129-3p, hsa-miR-664a-3p, hsa-miR-6508-3p, hsa-miR-6810-3p, hsa-miR-95-5p, hsa-miR-216a-3p, hsa-miR-3667-3p, hsa-miR-1305, hsa-miR-4776-3p, hsa-miR-1248, hsa-miR-616-5p, hsa-miR-3157-5p, hsa-miR-552-3p, hsa-miR-6728-3p, hsa-miR-200b-3p, hsa-miR-4662b, hsa-miR-373-3p, hsa-miR-4271, hsa-miR-6500-5p, hsa-miR-188-3p, hsa-miR-147a, hsa-miR-4789-3p,
hsa-miR-485-5p, hsa-miR-4668-5p, hsa-miR-4493, hsa-miR-3941, hsa-miR-6134, hsa-miR-518c-5p, hsa-miR-4708-5p, hsa-miR-4505, hsa-miR-592, hsa-miR-1825, hsa-miR-6856-3p, hsa-miR-1185-1-3p, hsa-miR-455-3p, hsa-miR-940, hsa-miR-640, hsa-miR-764, hsa-miR-129-5p, hsa-miR-6848-3p, hsa-miR-3150b-3p, hsa-miR-770-5p, hsa-miR-34b-3p, hsa-miR-3121-3p, hsa-miR-30a-3p, hsa-miR-374b-5p, hsa-miR-205-3p,
hsa-miR-3121-5p, hsa-miR-6852-3p, hsa-miR-6507-5p, hsa-miR-202-5p, hsa-miR-8080, hsa-miR-1297, hsa-miR-146b-3p, hsa-miR-3166, hsa-miR-3689d, hsa-miR-6893-5p, hsa-miR-5094, hsa-miR-616-3p, hsa-miR-1233-3p, hsa-miR-1303, hsa-miR-6732-3p, hsa-miR-1229-3p, hsa-miR-339-5p, hsa-miR-128-3p, hsa-miR-4649-3p, hsa-miR-4763-3p, hsa-miR-301a-3p, hsa-miR-4723-5p, hsa-miR-4769-3p, hsa-miR-3675-3p, hsa-miR-302e,
hsa-miR-6878-5p, hsa-miR-3610, hsa-miR-6784-5p, hsa-miR-5583-5p, hsa-miR-196b-5p, hsa-miR-6805-5p, hsa-miR-630, hsa-miR-6754-3p, hsa-miR-942-5p, hsa-miR-4643, hsa-miR-19b-3p, hsa-miR-6890-5p, hsa-miR-6843-3p, hsa-miR-488-3p, hsa-miR-199a-5p, hsa-miR-29b-1-5p, hsa-miR-3190-5p, hsa-miR-3160-5p, hsa-miR-450b-3p, hsa-miR-3200-3p, hsa-miR-3180-5p, hsa-miR-2277-3p, hsa-miR-3918, hsa-miR-520a-3p, hsa-miR-6836-3p,
hsa-miR-4438, hsa-miR-9500, hsa-miR-6777-5p, hsa-miR-6733-3p, hsa-miR-661, hsa-miR-4295, hsa-miR-20a-5p, hsa-miR-548av-5p, hsa-miR-6769b-3p, hsa-miR-4739, hsa-miR-3666, hsa-miR-3913-5p, hsa-miR-34c-5p, hsa-miR-200b-5p, hsa-miR-429, hsa-miR-939-3p, hsa-miR-4742-3p, hsa-miR-3131, hsa-miR-129-1-3p, hsa-miR-527, hsa-miR-3672, hsa-miR-520b-3p, hsa-miR-3664-5p, hsa-miR-6819-5p, hsa-miR-7976,
hsa-miR-6792-3p, hsa-miR-6513-5p, hsa-miR-5699-3p, hsa-miR-519d-3p, hsa-miR-6780b-5p, hsa-miR-622, hsa-miR-6732-5p, hsa-miR-548e-3p, hsa-miR-6804-3p, hsa-miR-1468-3p, hsa-miR-4465, hsa-miR-1236-3p, hsa-miR-196a-3p, hsa-miR-3606-5p, hsa-miR-136-5p, hsa-miR-365b-3p, hsa-miR-3914, hsa-miR-574-5p, hsa-miR-4471, hsa-miR-3125, hsa-miR-208a-5p, hsa-miR-6790-3p, hsa-miR-181b-5p, hsa-miR-2114-3p, hsa-miR-7111-3p,
hsa-miR-6756-5p, hsa-miR-4324, hsa-miR-7153-3p, hsa-miR-122-3p, hsa-miR-6860, hsa-miR-21-5p, hsa-miR-6764-5p, hsa-miR-6837-3p, hsa-miR-1181, hsa-miR-423-5p, hsa-miR-4635, hsa-miR-1252-5p, hsa-miR-548x-5p, hsa-miR-4786-3p, hsa-miR-3116, hsa-miR-877-3p, hsa-miR-6801-3p, hsa-miR-8059, hsa-miR-615-3p, hsa-miR-17-5p, hsa-miR-3175, hsa-miR-6840-3p, hsa-miR-324-3p, hsa-miR-4662a-5p, hsa-miR-142-5p,
hsa-miR-3680-3p, hsa-miR-558, hsa-miR-33b-5p, hsa-miR-6848-5p, hsa-miR-6818-5p, hsa-miR-450a-1-3p, hsa-miR-6764-3p, hsa-miR-6829-3p, hsa-miR-6516-3p, hsa-miR-6817-3p, hsa-miR-1260a, hsa-miR-500b-3p, hsa-miR-155-5p, hsa-miR-6844, hsa-miR-4646-5p, hsa-miR-5690, hsa-miR-7159-5p, hsa-miR-192-5p, hsa-miR-520a-5p, hsa-miR-5189-3p, hsa-miR-650, hsa-miR-5739, hsa-miR-6727-3p, hsa-miR-30a-5p, hsa-miR-3161,
hsa-miR-656-3p, hsa-miR-6791-3p, hsa-miR-193b-3p, hsa-miR-3689a-3p, hsa-miR-6847-5p, hsa-miR-211-5p, hsa-miR-6778-3p, hsa-miR-484, hsa-miR-548aw, hsa-miR-548ah-5p, hsa-miR-6749-3p, hsa-miR-6888-5p, hsa-miR-7106-3p, hsa-miR-6747-5p, hsa-miR-5787, hsa-miR-4760-3p, hsa-miR-6851-5p, hsa-miR-4645-3p, hsa-miR-6895-3p, hsa-miR-365a-5p, hsa-miR-548f-3p, hsa-miR-20b-5p, hsa-miR-588, hsa-miR-6872-3p, hsa-miR-6088,
hsa-miR-93-3p, hsa-miR-3155a, hsa-miR-3185, hsa-miR-6799-3p, hsa-miR-4519, hsa-miR-3919, hsa-miR-2681-3p, hsa-miR-6837-5p, hsa-miR-4298, hsa-miR-371a-5p, hsa-miR-106a-3p, hsa-miR-4679, hsa-miR-6720-5p, hsa-miR-4768-5p, hsa-miR-194-3p, hsa-miR-511-3p, hsa-miR-5680, hsa-miR-96-3p, hsa-miR-4520-3p, hsa-miR-3144-3p, hsa-miR-384, hsa-miR-584-5p, hsa-miR-5007-5p, hsa-miR-19b-2-5p, hsa-miR-106a-5p,
hsa-miR-611, hsa-miR-660-3p, hsa-miR-606, hsa-miR-6794-3p, hsa-miR-218-5p, hsa-miR-6739-5p, hsa-miR-3674, hsa-miR-4279, hsa-miR-526b-3p, hsa-miR-18a-3p, hsa-miR-4433a-3p, hsa-miR-582-3p, hsa-miR-337-3p, hsa-miR-3909, hsa-miR-150-5p, hsa-miR-22-3p, hsa-miR-4755-3p, hsa-miR-3714, hsa-miR-372-5p, hsa-miR-5091, hsa-miR-2467-3p, hsa-miR-1207-5p, hsa-miR-670-3p, hsa-miR-3692-3p, hsa-miR-4489,
hsa-miR-6891-5p, hsa-miR-1915-3p, hsa-miR-335-3p, hsa-miR-1180-5p
